Organism: Mus musculus
Source: Gene Ontology annotations
Aspect: cellular component
Evidence codes: IBA biological aspect of ancestor; IEA electronic annotation; ISO sequence orthology

Genes annotated directly (2):
- Ddx39b (DEAD box helicase 39b): part of, IEA; ISO
- Lsm8 (LSM8 homolog, U6 small nuclear RNA associated): part of, IEA; IBA

Genes annotated directly: part of, IBA (5):
Lsm6, Lsm5, Lsm4, Lsm7, Lsm2

Genes annotated directly: part of, IEA (743):
Gm22056, Gm26402, Gm26166, Gm23462, Gm24267, Gm26279, Gm25827, Gm24796, Gm23805, Gm22089, Gm23794, Gm25828, Gm23354, Gm26228, Gm23275, Gm22421, Gm26049, Gm25867, Gm26063, Gm23691, Gm25081, Gm26206, Gm22716, Gm24234, Gm24149,
Gm22113, Gm24611, Gm25633, Gm23448, Gm24456, Gm24207, Gm25652, Gm24897, Gm22333, Gm23056, Gm22063, Gm25784, Gm25629, Gm25619, Gm24449, Gm25054, Gm24457, Gm25323, Gm25061, Gm26240, Gm25186, Gm24382, Gm22593, Gm25362, Gm22575,
Gm23520, Gm25045, Gm24919, Gm25622, Gm25160, Gm23241, Gm22997, Gm24678, Gm25205, Gm22503, Gm24317, Gm23302, Gm22458, Gm25080, Gm22263, Gm24445, Gm24168, Gm24569, Gm25684, Gm26403, Gm23038, Gm25294, Gm24651, Gm23523, Gm22476,
Gm24491, Gm25698, Gm24669, Gm24150, Gm23515, Gm22951, Gm25078, Gm25801, Gm26331, Gm22229, Gm24042, Gm24131, Gm25337, Gm22264, Gm25879, Gm25425, Gm26143, Gm23506, Gm24667, Gm24502, Gm23412, Gm24762, Gm22212, Gm23422, Gm22107,
Gm23035, Gm25006, Gm23057, Gm24126, Gm24435, Gm24129, Gm23093, Gm26159, Gm22392, Gm26487, Gm23318, Gm24875, Gm24521, Gm25797, Gm26468, Gm25321, Gm25141, Gm24292, Gm24116, Gm26099, Gm24285, Gm25473, Gm25326, Gm25886, Gm24374,
Gm23216, Gm22351, Gm24797, Gm22013, Gm24211, Gm24164, Gm26101, Gm25768, Gm25268, Gm26501, Gm23864, Gm22139, Gm22681, Gm24468, Gm24878, Gm26479, Gm23258, Gm26002, Gm23431, Gm23248, Gm25794, Gm24448, Gm25143, Gm23545, Gm26435,
Gm22911, Gm25937, Gm25450, Gm26497, Gm24596, Gm25696, Gm25987, Gm25390, Gm24437, Gm24268, Gm25322, Gm24162, Gm22929, Gm23140, Gm25401, Gm24464, Gm24218, Gm24697, Gm26327, Gm23316, Gm24817, Gm23044, Gm23138, Gm22078, Gm25935,
Gm24765, Gm22306, Gm25538, Gm24465, Gm23434, Gm25578, Gm23790, Gm24630, Gm22281, Gm23003, Gm24750, Gm25521, Gm23814, Gm26328, Gm24423, Gm25258, Gm23461, Gm26091, Gm23507, Gm26122, Gm22502, Gm22573, Gm23194, Gm23312, Gm26066,
Gm26226, Gm26056, Gm25895, Gm23137, Gm22294, Gm23483, Gm25332, Gm22618, Gm25964, Gm24508, Gm25930, Gm25875, Gm24592, Gm22746, Gm22583, Gm22070, Gm22165, Gm22208, Gm23378, Gm26214, Gm26335, Gm25968, Gm25811, Gm24925, Gm22345,
Gm25814, Gm25101, Gm26038, Gm23847, Gm24097, Gm22805, Gm26180, Gm22444, Gm24254, Gm24414, Gm22079, Gm22019, Gm24304, Gm25903, Gm25207, Gm23111, Gm22960, Gm24086, Gm22245, Gm25798, Gm25354, Gm25524, Gm24928, Gm23947, Gm23349,
Gm24856, Gm22446, Gm26111, Gm26437, Gm24655, Gm25494, Gm24378, Gm22886, Gm22301, Gm24863, Gm23516, Gm25628, Gm25549, Gm23428, Gm25799, Gm23610, Gm22645, Gm22060, Gm23676, Gm22542, Gm23379, Gm23730, Gm22509, Gm26104, Gm24121,
Gm25204, Gm24517, Gm22621, Gm22971, Gm24400, Gm22067, Gm25600, Gm22335, Gm25596, Gm24035, Gm22753, Gm23059, Gm23721, Gm25565, Gm23191, Gm24223, Gm22623, Gm25579, Gm23097, Gm22543, Gm26207, Gm23817, Gm22883, Gm24340, Gm25805,
Gm24504, Gm24393, Gm23186, Gm23096, Gm22418, Gm25132, Gm22044, Gm23656, Gm23579, Gm23167, Gm22995, Gm23080, Gm23423, Gm23792, Gm25023, Gm24311, Gm23641, Gm24522, Gm23002, Gm23341, Gm26127, Gm23585, Gm24867, Gm22290, Gm23293,
Gm22950, Gm26411, Gm22591, Gm22443, Gm24537, Gm22597, Gm22685, Gm23445, Gm24707, Gm23846, Gm22004, Gm23421, Gm22296, Gm23463, Gm24356, Gm24415, Gm23955, Gm22935, Gm23690, Gm24836, Gm23731, Gm24917, Gm22699, Gm24905, Gm22087,
Gm24202, Gm23298, Gm26500, Gm24490, Gm23196, Gm26176, Gm24927, Gm23754, Gm25126, Gm23970, Gm25563, Gm22550, Gm25929, Gm23308, Gm22336, Gm25851, Gm22818, Gm23655, Gm26245, Gm22747, Gm22965, Gm22969, Gm25598, Gm25253, Gm24668,
Gm26076, Gm24384, Gm22474, Gm24430, Gm22708, Gm26054, Gm24631, Gm24410, Gm25384, Gm23390, Gm24965, Gm22845, Gm23570, Gm26181, Gm25335, Gm25217, Gm24538, Gm25112, Gm24002, Gm23941, Gm23460, Gm22236, Gm26371, Gm22302, Gm22733,
Gm25609, Gm23337, Gm24481, Gm23733, Gm24646, Gm25705, Gm22500, Gm23144, Gm26449, Gm23573, Gm22045, Gm24178, Gm26375, Gm25525, Gm23714, Gm22251, Gm25312, Gm24735, Gm23649, Gm24846, Gm22157, Gm23055, Gm25431, Gm26424, Gm23402,
Gm22975, Gm23103, Gm26430, Gm22381, Gm26359, Gm26239, Gm25924, Gm25327, Gm25898, Gm25257, Gm22606, Gm23538, Gm23625, Gm22977, Gm25810, Gm24316, Gm24527, Gm25793, Gm25147, Gm25626, Gm26128, Gm23932, Gm26022, Gm23095, Gm25881,
Gm26314, Gm26441, Gm22364, Gm25245, Gm22448, Gm26378, Gm22523, Gm22491, Gm22308, Gm25657, Gm23678, Gm26131, Gm25380, Gm23124, Gm23058, Gm22378, Gm25599, Gm22215, Gm26178, Gm24870, Gm25235, Gm24887, Gm24018, Gm23350, Gm26138,
Gm22740, Gm22783, Gm23025, Gm22808, Gm22305, Gm25552, Gm23926, Gm26485, Gm24704, Gm25918, Gm22628, Gm24674, Gm24565, Gm23264, Gm23629, Gm23326, Gm22127, Gm27449, Gm22829, Gm22974, Gm23966, Gm22279, Gm23453, Gm23142, Gm23407,
Gm23169, Gm25819, Gm24261, Gm23856, Gm24185, Gm23369, Gm23677, Gm23113, Gm26055, Gm25897, Gm23041, Gm25518, Gm24142, Gm26420, Gm24593, Gm23042, Gm25558, Gm24775, Gm26062, Gm23203, Gm24499, Gm23199, Gm24892, Gm25404, Gm24198,
Gm23627, Gm22549, Gm22062, Gm25416, Gm26227, Gm22827, Gm26271, Gm24676, Gm26253, Gm22885, Gm23567, Gm26072, Gm26139, Gm22069, Gm26373, Gm24099, Gm24319, Gm24296, Gm23219, Gm26071, Gm26084, Gm25670, Gm24805, Gm25634, Gm23410,
Gm25414, Gm25740, Gm23819, Gm24851, Gm24716, Gm23614, Gm25644, Gm25412, Gm23622, Gm23116, Gm25512, Gm26011, Gm25681, Gm22148, Gm25516, Gm23125, Gm24461, Gm26189, Gm22085, Gm24737, Gm25453, Gm26369, Gm24552, Gm23331, Gm23032,
Gm25637, Gm26164, Gm22359, Gm22450, Gm23645, Gm23151, Gm26257, Gm22577, Gm23889, Gm22675, Gm24686, Gm26285, Gm26177, Gm22766, Gm24921, Gm23725, Gm25834, Gm26325, Gm24848, Gm25024, Gm22260, Gm26000, Gm23942, Gm22749, Gm25781,
Gm24947, Gm22286, Gm25815, Gm26133, Gm22663, Gm24144, Gm23117, Gm26017, Gm22297, Gm24839, Gm26454, Gm25672, Gm23231, Gm25985, Gm23242, Gm22259, Gm26064, Gm25812, Gm26129, Gm23229, Gm23975, Gm23503, Gm22540, Gm24612, Gm22140,
Gm22769, Gm23901, Gm25618, Gm25199, Gm23712, Gm23815, Gm22114, Gm25328, Gm23269, Gm23185, Gm25982, Gm24536, Gm26203, Gm24381, Gm25623, Gm23648, Gm22454, Gm25020, Gm23981, Gm23940, Gm25047, Gm22061, Gm22633, Gm23452, Gm24861,
Gm25269, Gm25142, Gm24546, Gm22307, Gm22221, Gm25457, Gm26061, Gm24492, Gm25364, Gm26446, Gm23535, Gm22287, Gm24708, Gm26187, Gm25873, Gm23104, Gm25014, Gm22638, Gm23851, Gm22764, Gm22578, Gm26439, Gm22169, Gm25739, Gm22129,
Gm22057, Gm23924, Gm24388, Gm25577, Gm23244, Gm23977, Gm25716, Gm22605, Gm23247, Gm22452, Gm24182, Gm23958, Gm26107, Gm22557, Gm22321, Gm24661, Gm24754, Gm22090, Gm24968, Gm25482, Gm25755, Gm23148, Gm24259, Gm25792, Gm24614,
Gm22686, Gm23623, Gm26255, Gm24582, Gm22608, Gm24901, Gm24128, Gm23858, Gm25137, Gm23013, Gm22576, Gm24535, Gm24204, Gm24263, Gm26008, Gm22021, Gm24003, Gm25522, Gm24399, Gm22055, Gm25039, Gm23205, Gm25008, Gm22654, Gm24283,
Gm22572, Gm22880, Gm22226, Gm24392, Gm23355, Gm26204, Gm26125, Gm25464, Gm23207, Gm25163, Gm25718, Gm23848, Gm26065, Gm24701, Gm22828, Gm23210, Gm22887, Gm22779

GO term: U6 snRNP
A ribonucleoprotein complex that contains small nuclear RNA U6, the Lsm2-8 heptameric ring complex, as well as several proteins that are unique to the U6 snRNP, most of which remain associated with the U6 snRNA both while the U6 snRNP is free or assembled into the U4/U6 snRNP or into a series of spliceosomal complexes.
Identifier: GO:0005688
Synonyms: snRNP U6
Parent terms: is a spliceosomal snRNP complex
